Organism: Homo sapiens
Source: Enrichr library Rare Diseases AutoRIF Gene Lists
Set type: genes associated with a disease
Resource: https://amp.pharm.mssm.edu/geneshot/

Genes (102):
ADIPOQ, AHSG, AIRE, APCS, BAD, C3, CARD9, CASP3, CASR, CAST, CBS, CD14, CD28, CD4, CD40, CD68, CD69, CD83, CD86, CDR1, CDR2, CGA, CIITA, CTLA4, CXCL10,
CYP11A1, CYP17A1, CYP1A2, CYP2A6, CYP2D6, DAXX, FABP4, FGFR3, FMR1, FOXP3, FRY, GAN, GHRH, HAL, HBA1, HLA-A, HLA-B, HLA-DQA1, HLA-DQB1, HLA-DRA, HLA-DRB1, HP, IL10, IL15, IL17A,
IL17C, IL17RA, IL2RA, IL7, INS, ITCH, KCNQ1, KCNRG, KIT, KY, MAK, MICA, MOS, MSC, MUSK, NUCLEOLIN, PAH, PFKL, PGD, POLE, POLI, POLK, POMC, POU1F1, PRF1,
PRKN, PRL, PTH, PTPN22, PTPRN, PURA, RBP4, RELB, REN, SACS, SCT, SMS, STAT1, STAT3, STAT4, STAT5B, SYK, TAC1, TG, TNF, TPH1, TPH2, TPO, TSGA10, TWIST1,
USH1C, VDR

Gene set: Whitaker syndrome
